Organism: Homo sapiens
Source: miEAA, miRWalk GO mature

microRNAs (76):
hsa-let-7b-5p, hsa-let-7c-5p, hsa-let-7e-5p, hsa-miR-1-3p, hsa-miR-100-5p, hsa-miR-101-3p, hsa-miR-106a-5p, hsa-miR-106b-5p, hsa-miR-124-3p, hsa-miR-125a-5p, hsa-miR-125b-5p, hsa-miR-1260b, hsa-miR-1296-5p, hsa-miR-1301-3p, hsa-miR-135a-5p, hsa-miR-135b-5p, hsa-miR-145-5p, hsa-miR-148a-3p, hsa-miR-148b-3p, hsa-miR-149-5p, hsa-miR-155-5p, hsa-miR-15b-5p, hsa-miR-16-5p, hsa-miR-181a-5p, hsa-miR-186-5p,
hsa-miR-190a-5p, hsa-miR-192-5p, hsa-miR-193b-3p, hsa-miR-196a-5p, hsa-miR-197-3p, hsa-miR-199a-5p, hsa-miR-19b-3p, hsa-miR-206, hsa-miR-20b-5p, hsa-miR-21-5p, hsa-miR-210-3p, hsa-miR-215-5p, hsa-miR-218-5p, hsa-miR-221-3p, hsa-miR-222-3p, hsa-miR-23b-3p, hsa-miR-24-3p, hsa-miR-26a-5p, hsa-miR-26b-5p, hsa-miR-27a-3p, hsa-miR-27b-3p, hsa-miR-28-3p, hsa-miR-28-5p, hsa-miR-296-3p, hsa-miR-296-5p,
hsa-miR-29a-3p, hsa-miR-30a-5p, hsa-miR-30c-5p, hsa-miR-320a-3p, hsa-miR-320c, hsa-miR-324-3p, hsa-miR-335-5p, hsa-miR-33a-5p, hsa-miR-340-5p, hsa-miR-342-3p, hsa-miR-361-3p, hsa-miR-361-5p, hsa-miR-375-3p, hsa-miR-378a-3p, hsa-miR-421, hsa-miR-425-5p, hsa-miR-484, hsa-miR-590-3p, hsa-miR-744-5p, hsa-miR-769-3p, hsa-miR-877-3p, hsa-miR-92a-3p, hsa-miR-93-5p, hsa-miR-935, hsa-miR-95-3p,
hsa-miR-98-5p

microRNA set: GO0045732 positive regulation of protein catabolic process
